Organism: Danio rerio
Source: Alliance of Genome Resources disease annotations
Evidence codes: IEA electronic annotation

Associated genes (2):
- cel.2 (carboxyl ester lipase, tandem duplicate 2): implicated via orthology, IEA based on CEL (Hsa)
- cel.1 (carboxyl ester lipase, tandem duplicate 1): implicated via orthology, IEA based on CEL (Hsa)

Disease: maturity-onset diabetes of the young type 8
A maturity-onset diabetes of the young that has material basis in frameshift deletions in the variable number of tandem repeats of the CEL gene om chromosome 9q34.13.
Identifier: DOID:0111105
Synonyms: CEL-RELATED DISORDER; diabetes and pancreatic exocrine; diabetes and pancreatic exocrine dysfunction; Diabetes-Pancreatic Exocrine Dysfunction Syndrome; DPED; maturity-onset diabetes of the young type 8 with exocrine dysfunction
Parent terms: is a maturity-onset diabetes of the young
